abnormal platelet count
Homo sapiens, Harmonizome dataset GWASdb SNP-Phenotype Associations

Abnormal number of platelets per volume of blood. In a healthy adult, a normal platelet count is between 150,000 and 450,000 per microliter of blood. (Human Phenotype Ontology, HP_0011873)

Link: http://jjwanglab.org/gwasdb/gwasdb2/gwasdb2/go_trait/HP:0011873
Set type: phenotype
Association: gene-phenotype associations by manual GWAS curation
Measurement: genetic association by data aggregation from genome-wide association and other genetic association studies

Genes (148):
ACKR1, GGT1, ARHGEF3, LUC7L, SLC22A12, NRXN2, RCL1, CCND3, SH2B3, TMPRSS6, PSMD13, JMJD1C, SLC2A9, G6PD, TAOK1, CARMIL1, ZFPM2, HFE, LIPC, SLFN14, PSMD3, TMCC2, CDKN2A, EHD3, ABCG2,
ALPL, PNPLA3, DNM3, BAK1, GP1BA, MARCHF8, ABCC4, GCKR, GPLD1, THPO, CABLES1, CBL, IRF1, THADA, CFAP251, HLA-DOA, ITPK1, PRKAG2, BAZ2A, EXOC3L4, BRD3, RAD51B, SLC14A2, TNFRSF13B, TPM4,
FEN1, THRB, PLEC, TIMM23, ALDH2, HLA-B, MEF2C, DOCK7, HBA1, DENND4A, TMEM79, PDIA5, BRAP, TRIM58, SAMM50, MFN2, UBE2L3, WDR72, CDK6, XPO7, ARVCF, RPS11, TERT, LRP2, PRKCE,
TYMP, ABO, CCDC162P, COPZ1, TFR2, CETP, BAZ1B, GPC6, MMP26, ITGA4, BCAS3, GALP, NCAPH2, EPO, MMP25, ABCB9, PITPNM2, SGCZ, FGGY, DPYD, FAM234A, EYS, PTGER3, DCC, PLCB4,
PRKG1, SOX5, PLA2G2C, MYOF, MPL, CDC20, FOXP2, CCDC102B, PARD3B, ABCA1, RPS6KA2, MIA2, SP140L, PRKN, GCDH, LRRC4B, NPAS3, APOC1, NAALADL2, MICA, KCNQ1, CNNM1, CAPN9, TRPV4, MRAS,
TMEM121B, NELL1, COL24A1, CD109, TRAPPC6B, PRELID3B, SLC6A1, SP140, GRIP1, MAK, OSBPL6, CD36, TSG101, MED24, SORBS1, CNTN4, PIEZO1, RALYL, ZAN, MYB, SLC17A3, TFRC, SPTA1
